# PC(18:0/20:1(11Z))

Organism: Homo sapiens
Source: Harmonizome dataset HMDB Metabolites of Enzymes
Set type: metabolite
Association: protein-metabolite associations by manual literature curation
Measurement: association by literature curation

Genes (77):
PLA2G2F, CLC, PLA2G4C, PLA2G3, ABCB4, PLB1, PLD2, PLA2G4F, PLSCR5, PLCD3, PITPNM3, PLA2G2D, ATP8B1, PCYT1B, PLD6, CHKA, PCYT1A, MOGAT2, PNPLA6, ATP10B, PLD1, PLTP, ARFGAP1, PLA2G10, PLA2G2C,
CHPT1, PLA2G4A, PEBP4, ATP8B3, PLSCR2, LPCAT1, ATP10D, PITPNA, PCTP, PLA2G6, PEBP1, LPCAT2, PLSCR4, ATP8A2, PEMT, PLSCR1, PLA2G4E, LPCAT3, PLA2G12A, PLA2G12B, PLSCR3, LRAT, ATP8A1, SCGB1A1, SGMS2,
ATP11C, APOA5, CEPT1, ATP10A, PLA2G4B, PLA2G4D, ATP9A, LCAT, ATP11A, PLA2G5, PLA2G2E, PITPNM1, PLA2G15, PLA2G2A, LYPLA1, ATP8B2, PITPNM2, BDH1, PTDSS1, ATP8B4, SGMS1, ATP11B, LYPLA2, PLA2G1B, PLD4,
PITPNB, PLD3

Link: http://www.hmdb.ca/metabolites/HMDB08044
